syncytial nuclear migration
Drosophila melanogaster, Gene Ontology annotations

The directed movement of nuclei within the syncytial embryo of insects. These precise temporal and spatial patterns of nuclear movement are coordinated with mitotic divisions and are required during blastoderm formation to reposition dividing nuclei from the interior of the syncytial embryo to the cortex.

Identifier: GO:0035190
Parent terms: is a nuclear migration; part of embryonic development via the syncytial blastoderm
Child terms with annotated genes: nuclear axial expansion (3); nuclear cortical migration (1)
Aspect: biological process
Evidence codes: IMP mutant phenotype

Genes annotated directly (3):
- AGO2 (Argonaute 2): involved in, IMP PMID:16024657
- l(3)mbt (lethal (3) malignant brain tumor): involved in, IMP PMID:14704174
- Apc2 (Adenomatous polyposis coli 2): involved in, IMP PMID:16720878

Further genes annotated to more specific terms (4):
- Cp190 (Centrosomal protein 190kD)
- faf (fat facets)
- Rok (Rho kinase)
- sqh (spaghetti squash)
